Lung Neoplasms (part 2 of 2)
Homo sapiens, Harmonizome dataset CTD Gene-Disease Associations

Link: http://ctdbase.org/detail.go?type=disease&acc=MESH:D008175
Set type: disease
Association: gene-disease associations by manual literature curation
Measurement: association by literature curation

Genes, continued:
VTN, ZBTB20, BFAR, TDRD3, C1QTNF6, RANGAP1, COX6C, CBX3, SLC6A12, GRK3, TMEM158, ANGPTL2, FNDC3B, S100A1, TIPIN, TAF1D, PDLIM2, ACP3, NDUFAB1, SLC12A1, SRPX, HIVEP2, NGEF, LPIN2, PGAM1,
SPTAN1, CLSPN, BCO1, DDHD1, MRPL49, MPZL2, KPNA1, CCNO, ANXA8, APLP1, MPP7, CHGB, PJA2, QPRT, HDHD3, RAB11B, BAZ2B, CARMIL1, GPHN, ST6GALNAC2, PDK2, SPDL1, PHYH, ADORA3, EGLN1,
AXIN2, TPO, CCT2, ATP6V1A, RNASE7, ABLIM1, HOPX, CD53, FZD5, SLC51B, FOXP3, TPMT, SARDH, SLC26A4, ARHGAP18, PHIP, CNR1, CHRNA4, GABRG2, ROCK2, MYLIP, PTPN6, PNRC1, SSTR2, UPK2,
ADSS2, ANAPC5, PPIH, PKD1, FZD6, SCN3B, CEP57, H2BC12, TOMM70, ARSB, MFAP2, CIITA, TFB1M, IDH2, SCARA5, NDUFS2, PRKAG2, SLC45A3, NAIP, KAT6B, SLC48A1, SEMA4D, PIP5K1B, APH1B, EPB41L2,
CD247, NADK2, COL17A1, HOOK1, VNN3P, MIR34C, H3C1, MGAT3, TAF5L, FILIP1, AP3S1, GRIN2A, TUBB4A, LCMT2, TSSC4, HAPLN2, VOPP1, NCKAP5, EFR3A, FBXW9, SLC9A9, IFNA2, PPP3CB, ILF3, NAV2,
EXOSC2, GALE, IL2RG, MARCKSL1, CRY1, CCR6, PAFAH1B1, DNAJB6, TIA1, FGFR3, RPL12, XRCC2, CITED4, ADIPOR1, GPC4, WFDC1, SLC27A3, BLVRA, UAP1, ATOX1, IRAK3, COBL, SEPTIN4, IDS, OPLAH,
SOCS5, STX1A, RHOA, IGFALS, PA2G4, ATG5, RPA1, APOH, TCN2, ETV4, C1R, GNG11, CSE1L, MTHFD1L, LIMA1, KDM3A, SYNJ2, RECQL4, PPM1A, GATA1, ADRB1, SLC6A2, SPATA18, RASA2, KYAT3,
TUBA1C, ISLR, PAQR8, LCP2, MAP4K5, GRHL3, ELF2, IL15RA, HSPA12A, PELI2, DIP2C, YWHAG, ADK, CYFIP2, CDH17, RNF128, SIAH2, ADARB1, LTA4H, ANP32E, AQP5, TSKU, PALMD, RNF19B, RHBDF2,
LAMP1, IL10RB, CD302, HACL1, MANF, ITIH5, BORA, DPYSL3, BCR, RASSF2, GNAZ, NISCH, BAAT, PLEKHB1, PNISR, CACNA1A, ALS2, SRSF3, MED13L, PIK3CG, CD48, MARS1, CDS1, TSPAN4, SRPK1,
HTRA3, AHCYL1, EFNB1, MGST3, SEC14L3, TLCD5, BIN3, SEMA3G, TBXAS1, DLD, EEF2K, ITGB3, SPTBN1, CYP4A11, VMP1, INMT, NSD2, PFN2, HNRNPA3, BBOX1, HCK, CREG1, ADAM8, UBE2L6, FBXO30,
MMUT, NNMT, DPYSL4, KNSTRN, EPB41L3, SLC38A5, CHST11, BCOR, PLSCR2, MYF5, TMCC3, CLP1, CEP70, MIR20B, PPP2R3A, MYEF2, EFNA4, AP1M2, PRELP, USP25, PKDCC, E2F6, FAR2, CYP4F3, ASB2,
IKBIP, LDB2, IFI35, ABHD1, DNAJB5, CD3G, PBX2, MYO1D, EML4, RPLP1, DEGS1, PKP4, WNT3A, STK17A, SERTAD2, CIDEB, GRHPR, PIK3CB, MOCOS, MPDZ, RIPK4, FKBP1A, PCSK9, IRAK1, CGB3,
RBP4, IFI27L2, CAMKK2, GART, ATAD2, CLIC1, CAVIN3, RIOK3, RARRES1, IMPA2, TRAP1, NR1H4, MSR1, PRIM1, SHH, HADHB, CSRP1, AKAP9, ATP5F1C, WIF1, PLCD1, SH3GLB1, MRAP, ITM2B, SRRM2,
KRT4, GMDS, UQCRB, AGPAT2, MMP16, CRIM1, SLC39A1, DUSP16, NCF4, SLC26A1, FRMD6, DEDD2, DTX4, SEMA3B, IQGAP3, GPM6B, PTPN1, MIR638, TRAPPC9, TAFA5, AHSP, XPNPEP3, MIRLET7B, SYT5, EED,
LIN7C, UBL3, HDAC8, PRUNE1, ATL1, TMX4, FBXO3, CDC45, PRR16, MIR22, MDC1, PC, PINK1, HPX, CXCR1, HDAC5, PMEPA1, ENG, GYS2, BMP1, PON3, ST13, DTL, COL7A1, UQCRC2,
MSX1, NUCB2, IL16, HNRNPDL, PSMB9, RARG, GCNT3, G3BP1, ADCY9, FLRT2, VAV2, PPID, FGR, MSRA, LRPAP1, KCNK2, REV3L, MST1, FGF18, SDHC, EIF4EBP2, KHK, UPF3B, ITIH1, NPTX2,
SMURF2, TIAM1, UQCRFS1, EPS8L2, THPO, CLOCK, LRAT, PPIB, DSP, HNRNPK, ZEB2, RDX, PSMC3IP, STAT4, ASAH1, C1QA, WNT1, FAM149A, CD27, CLEC4E, KLHL5, ABCA12, EPPK1, EYA2, ABCA3,
CAND1, CDC73, LGI1, SMURF1, IGHM, MIR146A, LYST, FIGN, DUSP13B, PAN2, GBP6, PDE4C, RIPK1, FSHR, EIF3B, POLG, GK, MAP3K7, TTPA, TPM2, CORO1A, SLC15A1, PTMS, UQCRC1, SPSB1,
CLDN5, VEGFD, CDK7, THBS2, RPL23, OPA1, GCGR, CDK2AP2, INPP1, RAP1GAP, TUBA8, CDCA7L, AOC3, PIK3C2A, MFN1, CHRNB1, LGR5, HMGN1, TDRD7, GNAT1, E2F5, COX7A1, WNT11, AGL, SCRIB,
MAML2, NEUROG1, PRKAR1B, RAI2, C1QL3, HSD3B2, MIR494, H4C12, PAPSS2, CA9, DIO1, TACR1, NPY1R, HSD17B6, TIMELESS, ELAVL1, TRPA1, ARC, PNP, NHERF1, APOA2, APBB1IP, HDAC7, PDCD10, ACAD11,
MIS18A, DYRK3, STEAP2, CAP1, UVRAG, SPRR1B, DET1, SART1, RAB13, SLC46A3, CD5, ERBIN, HLA-DRA, ORC4, SLC31A2, EFHD2, RPA3, MPZL1, BAG2, CD81, STAG2, ITIH2, MSI2, MCCC2, JAG2,
IL12RB1, RTKN, MYOG, TOP1, BDKRB2, STAT5B, ALDH1L1, SGMS1, DNAJA2, TREX1, GINS1, AHNAK, DIAPH2, GRIN3B, HELZ, AAMDC, GPR18, SECISBP2L, OMA1, CHRM2, FBXL12, TMC6, KCNE4, CTTNBP2, MSC,
CMKLR2, ULBP2, GTF2E2, MIR99A, ADAM10, PPIC, ALDH1L2, MGAT2, ARL4C, SPAG9, SLC20A2, RPL13A, ACVR1C, HES5, OSBPL1A, SRF, PYCR1, GAS2, SELENOM, PPP1R12A, TPM4, GLUD1, LAMB1, MDH2, PGLS,
MPHOSPH6, ADCY8, MCCC1, TEAD4, FGFR1OP2, RBCK1, TNXB, TCEA2, CHFR, HSF2, HSPB2, SLC24A3, FUT4, GRIK3, PFAS, PDE8A, CD22, POLR1H, CDK13, SLC43A3, IARS1, KDM6A, PLIN5, MBD3, DYSF,
DDIAS, FMO4, BLCAP, SLC22A7, HRH1, SERPINC1, NUCKS1, CRABP1, NMT2, MYOD1, BDH2, KRT13, ENDOD1, EIF3C, NEUROD1, XPO1, CD34, POLQ, ADRM1, CD93, SMPDL3A, ATP6AP2, SLC25A13, ZBTB10, FRMD4A,
PCP4L1, ENDOG, NME2, PALLD, ITGA10, SYTL1, MIR23B, MAOB, COX4I1, PPP1R1B, CPEB1, MPC2, DCX, NTN4, HS6ST2, BAG6, C4BPA, AMPD2, CD3E, GDE1, ASB13, TMTC1, ADAMTS2, ARID4B, ANKRA2,
GPCPD1, SDCBP2, EFNB3, CHMP4C, NTN1, DOCK5, ACSBG1, HERC6, RAB40C, SERPIND1, CRYBG2, TRAF6, TMC7, ATOH8, MFSD6, AVEN, TES, PPP1R10, FGD6, CFHR1, PAK1, ANXA10, RPL13, GATA5, HS2ST1,
CPEB4, ITGB8, CSTA, PNN, DDAH2, GALM, CTPS1, HMGN3, PLP1, TNFSF12, KRT23, CAMP, LHFPL6, MAPRE1, FGF23, TARS1, CRYM, CUL3, S1PR3, TNIK, BZW1, YAP1, MAT2A, CCR1, NPC2,
HOXA1, PLS3, ENPP1, CRYZ, FANCL, PCDH18, NRIP3, EEA1, AHCTF1, KLF3, REST, STAMBPL1, MAMDC2, GNA11, FNIP1, SLC30A10, DDX39B, NCKAP1, ASCL2, GIT2, IL18R1, CDK14, TNRC6B, PARP9, PEX3,
CERT1, BCO2, SMPX, RNF144B, HNRNPAB, PDPN, SLC47A1, HPD, EDN2, PSMA7, ITGB3BP, VAMP8, TEF, MPEG1, NDRG4, PAK2, MYH11, GABARAPL1, NUP58, RBMS1, CXCL13, RPL10A, EDN3, SLC34A2, UMPS,
CSRP3, IL18RAP, DENND2C, USP16, TSR1, WWC2, LEPROT, PGS1, EFCAB7, GSAP, PICK1, AFF1, ABI3BP, B3GALNT2, CD300A, MEGF6, CYB5R2, TANC2, MIR26B, TRHDE, PIM2, HTR3B, VWA5A, TMPRSS6, ZIC2,
CD177, TRAF3IP3, EVPL, NAA16, PNMA2, MON1B, MGAT4C, OIP5, APOC2, ITSN1, SMAD6, WDHD1, RHBG, F13A1, REEP6, AGPAT3, PPP1R3B, COX17, TRPV2, NUDT1, H1-10, HLF, SLC12A3, CCR4, RRBP1,
ZYX, SLC41A2, MT-CO1, YWHAB, HRH2, GREB1, MTF1, TMC5, CD5L, PXMP4, SCAF11, CGRRF1, CLPX, WNT2B, KCNJ16, KCNJ15, CILK1, FBLIM1, PDE7B, PLIN4, NUAK2, SEPTIN9, MYO7A, ATP9A, ARF3,
OXR1, POU2F2, GCA, JADE1, SYP, SLC5A5, NR3C2, CD28, CHRNA2, CMPK2, TIMM10B, MEST, SGK2, ATP1A2, WWTR1, P4HA2, MITF, NRTN, SPINK1, ACOT7, CDC7, RPS19, POLD1, SUCLG2, HSD17B1,
CHST8, ISL1, HOOK3, SWAP70, TAF5, TULP4, IGDCC4, SMG1, XPOT, BLOC1S2, ZBTB24, HUWE1, STING1, RPL29, MEIS1, FLRT3, NECTIN1, FZD8, PPFIBP2, SLC51A, SETD5, MYL6, SLC43A1, PNKD, XCL1,
SLC15A4, ASF1A, HECA, RNF14, IL12RB2, FAABTP, DEPTOR, PPM1G, SIVA1, RPS27A, SAMD9L, SPATA20, RAD17, MAP1B, NCOA4, PLAA, TFAP2C, LSR, DHODH, PFKFB1, LTBR, RDH11, PRKAB1, FOLR1, CLGN,
MSX2, ORC1, TSPAN8, RRS1, ETFDH, PDXK, KCNN4, MYO1B, SNAP25, SLC35F5, HNRNPL, CLXN, ZNF385A, TGM4, BCAP31, ACSM2A, CYP4F11, SSPOP, HES4, ISM1, FAM167A, SAMD12, ART3, HLA-DQB1, ADCY2,
DAAM1, NFATC2, KRT16, MCTP1, LIMK1, BANF1, SNTG2, NOVA1, PFDN5, AGTPBP1, SGPP1, CCRL2, RRAGD, BBS4, TBL1X, PLEKHA5, CCNT2, FRK, SLC1A6, ABCG5, PDP1, APRT, PLCE1, KLKB1, GLS2,
SEPHS2, GATM, SAP30, PPP1R13L, IGSF3, IL3RA, COPS5, RFLNB, MAN1A1, UTP3, AKIRIN2, RABGAP1, RREB1, SEC22A, GABPB2, TRPM2, BCAS1, FAM171B, MAP4K2, ERC1, DLL4, PARP12, SSTR4, RSPO3, SH3BGRL2,
KLRK1, QTRT1, TREM1, MED27, AKAP7, RHBDL2, RASAL1, VWCE, PACSIN3, BRMS1, NOC3L, FAT1, ST6GAL1, PRKAA2, CLDN3, VGF, MRPS6, FANCA, AFF4, ADAM9, RPL3, GAB1, RORC, SVIL, PLPP1,
OLFM1, PPP3R1, MEOX2, IL17RB, ALDH9A1, EIF4B, SLA, PRTN3, IGSF1, WDR4, ERCC3, SLC14A2, NBR1, TLCD1, NPR2, FGF5, RPL37, INTS6, ETV6, RECQL, SGO2, BMAL2, EIF4G3, SLC16A2, PTPRN2,
MSH3, TBC1D8, FH, SATB2, CBR3, NCOR1, SMPD3, LRP8, PRIM2, CBX5, RHEB, ITIH4, SGO1, RPS6KA3, TNS3, RPL27A, PLAGL1, BMF, HHEX, PTPRF, PLCB4, RPS7, POC1A, PXYLP1, KIFC2,
PPP1R14C, WDR47, SOWAHC, TRIM26, IFI16, SDSL, CREB3, ZFP37, PRPF18, SECISBP2, PGGT1B, RAD52, EIF1AY, RASSF7, MDFIC, SLC15A3, SLC4A11, EID3, THOC1, TTC7B, ART1, SAMD5, LZTR1, MIR182, DNAJB3P,
CHRNB3, COX10, INTS6L, TRIM31, MIR25, TMEM163, ZFHX4, SRSF11, CLYBL, THNSL2, SEL1L, CBX4, H4C8, SH3BGRL, DARS1, AP1S2, MXD3, ABCD2, STK4, MNS1, LZTFL1, RBPJ, DHX58, DDB1, PEMT,
ARL5B, RPL21, CTSC, RASA1, LGMN, RASGRP1, ALDH3B1, TM7SF2, AK3, SLC10A2, ETFA, SFXN1, FDX1, CAPRIN1, RPS2, BAZ1A, GNAI1, RAPGEF2, FERMT2, CRKL, CHST15, RBM24, SPRED1, ZBP1, BCL6B,
PRP4K, MFN2, INPP5A, GMPPB, TRA2B, PGAP2, PLXDC2, SCG2, MT-CYB, SCAMP1, RLF, SYT7, CITED1, MOG, VAV1, RASL11A, RNF125, CDK20, PKIG, NEDD1, COMMD10, DDX60, CCL26, WDFY1, LPAR6,
USP32, SPTLC3, SLC49A4, RHOD, UGGT2, REM2, LEFTY1, TMEM63A, HECTD1, ELMO2, CUTC, AFDN, DMXL2, MRPL33, RBM47, RNF144A, RAB38, ASB9, GNA13, TSC1, CBL, EPS8, SLC46A1, KDELR3, ABCC8,
TNNC1, PTH1R, GABRA1, CALU, YWHAH, PDHB, SYNE1, CCN3, GSK3A, CSNK1D, PER3, SRSF5, SLC25A5, UPK1B, LPCAT3, TGS1, USP9X, CASTOR1, LHX2, CTSZ, PDP2, DOCK8, EPHA4, TRAPPC3, SPRED2,
KPNA4, RUFY1, ABHD3, PCYT1A, PRR5L, TNFRSF10C, GALNT10, ICAM4, POLR1E, FLT4, MAP3K4, EVL, BACH2, WDR54, FCGRT, LCORL, SCGB3A1, DMGDH, RASL10A, PIGN, ZDHHC11, TLE4, GCAT, ENOSF1, TFEC,
CREBRF, CAPN3, BEND5, HAT1, USP7, HAO1, VIP, S100G, WNT9B, RPS4Y2, CHST3, TC2N, MOK, MAP3K20, HK3, FBXL5, LIMS2, RAD1, CGN, LONP2, RALB, OSBPL10, EXOC3, MLF2, COX11,
H2BC14, VRK2, MFAP5, TMEM177, MYL11, STAM2, E2F4, UTP20, CDC37L1, CD79A, CEMIP2, NHSL1, STK25, PNLIPRP1, ST6GALNAC5, CALM2, MT1H, ELL2, CHPT1, NAB2, PTPN13, FAM111A, BAIAP2, EXOSC8, NPAS2,
JMJD1C, FXYD1, TAX1BP1, CSNK1E, IFI44L, COX8BP, ZDHHC2, ENAH, NDUFS3, MC1R, CNTN1, ABHD14B, MAFG, ERO1A, SHMT2, PIK3R3, FBN2, SLC39A10, IVD, CAD, KCNJ2, PPP2R1A, SIDT2, BEX4, HLA-G,
RAPGEF6, SFRP5, TMEFF1, DGCR8, ZC3H13, TMEM107, MORC3, ARHGAP45, LIG3, ASH1L, PSPC1, PNMT, MYCL, GREM2, MMP17, NRG4, MYRIP, MRPL23, CHDH, PNRC2, NOL8, UGT1A5, PRMT3, BPGM, SEPTIN8,
CD2, IL4I1, FPGS, LRRC8C, PRR11, RASAL2, HIVEP3, TRIM38, HK1, DDAH1, SYT1, RSRC2, ACSM3, PUS1, PMS1, PLA2G1B, BCAT2, TFR2, AKT3, PDLIM5, GPM6A, MT-CO3, TAF9B, DPP3, GIPC2,
CAVIN1, LNPEP, BAIAP2L1, CAMTA2, TIGD2, ADAMDEC1, HHAT, SULT2B1, ZNF385B, RASL12, NUP62CL, PIEZO2, RAPH1, MIR20A, G2E3, FUCA1, GOT1L1, ZBTB18, CLIP2, WIPF3, CEP83, YIPF4, MYO5B, YWHAQ, INCENP,
MRE11, SC5D, GHRL, SLC25A33, RFC2, CTSE, IP6K2, WDR1, CKAP4, DACT2, HS3ST1, CENPM, CHD2, PPP1R2, H2BC9, SLC39A6, PRKAB2, UPB1, HIBCH, ACOT4, SNRK, KCNN2, MT1F, PRDX5, METAP2,
VDAC2, PLN, SLCO2B1, TMEFF2, MDH1, VASP, SUGCT, ABI2, HOXA9, CHRNA6, PREB, WDR3, CBX6, LRATD2, KAZN, ARMCX2, CLCA2, C4BPB, TMEM184C, FEM1B, LHX6, KDM5A, CDK12, PRPF40A, PAEP,
SMIM3, RO60, RIPOR2, AIF1L, SPSB4, LRRC8D, MLLT10, AKAP8, DMTF1, BICD2, BBS2, IL27RA, NDUFC2, ORC6, SH3BP2, RPL26, LEAP2, MIR98, DNAAF11, TSR2, ZNF365, TGM3, SOWAHB, CD300LB, PKD1L2,
HMBS, LRP2, ANP32A, PRKACB, LCP1, PXN, PRDX4, DIO3, KMT2A, LRRC28, MARCO, TTC28, LAMB2, ELP4, BCL2L15, NCOA7, PPP1R14A, ENTPD3, NSUN6, CYP2J2, APOL3, SMAGP, PABPC1L, RAB7A, WARS2,
HOXB5, STAP2, PHF5A, PMVK, GNRH1, TMEM125, ALYREF, PPP4R3A, RAB17, TNNI2, KALRN, RPS15A, NAB1, ZRSR2, MICAL3, ATP13A4, MTMR2, TMEM200A, PRKCQ, MIR203A, PCBP3, CDC42BPA, GRID1, SPIB, YPEL5,
MAGEA12, MAGEA6, MYH6, LYPD1, CCNDBP1, RFX5, BAG5, RAB3IL1, GDPD1, DGKG, HSPBAP1, NRXN2, NMNAT2, HASPIN, PARM1, SLC39A4, GCSH, CCDC68, STRIP2, AIG1, GGCX, TUBE1, IRF9, DEPDC7, TACR2,
TLCD4, C9, SRP9, PAFAH2, TAF15, PES1, TNNC2, TGIF2, GBP4, INA, DAG1, MYCBP2, AVPI1, RUNX1T1, SLC27A5, RAB8B, ACAN, KIF18A, RALA, DYRK2, TACC1, HIBADH, PAX8, TM4SF4, IKBKE,
GNL3, PASK, SMOC2, ARF6, C6, SLC22A6, TXNL1, ITGAE, CLMP, RAPGEF3, MND1, PLCD4, CBLL1, IGSF9, FASTK, PTGES3, OTUD7B, SPTBN2, HLA-E, GALNT15, SH3YL1, NUMB, EBI3, CCDC86, ECHDC2,
STEAP3, FAM110B, TCEAL8, SPR, SPHK2, ECHDC3, UBE2A, VAMP4, TTC39C, LYSMD2, DDX3Y, STMN2, SND1, C3AR1, FHOD3, ZBTB7A, MGA, HLA-F, TMEM252, CEP128, SAMD9, MIR29A, TAC4, HOGA1, ARHGAP28,
HS3ST3B1, TUBD1, GRIK4, ZNF165, ACAP2, HOXB4, SLC2A10, PALS1, U2SURP, SLC44A5, RNF2, SIRPB1, ATXN7, KLRD1, GGNBP2, CPNE5, MEX3C, PRR7, H2AC20, CDKL5, VSIG4, ABCC10, CEACAM6, VSNL1, CARHSP1,
RABGGTB, COCH, PFN1, ASCL1, FLOT1, LGALS2, HTR6, PSME4, RAB3D, PDE4A, ALPI, DYNLL1, CHKA, JUP, PHEX, FAAH, ABCC11, SFTPA2, COXFA4L2, SLC5A1, NEIL3, EEF1D, SYNE2, DHX9, CPQ,
PTPN3, TYRO3, CABLES1, HMGCL, MAP1LC3A, DPP7, DDC, PCSK1, SLC66A3, RPL7A, TCEAL9, OS9, HNRNPC, LARGE1, RSL1D1, ARPC4, LIMS1, MOXD1, AKTIP, CELSR1, CDCP1, APCDD1, RAMP3, NCK1, RASSF5,
HJV, NKTR, TOR1A, CXCL6, COXFA4, ARSA, GYPA, PPP4R3B, SH3BGRL3, DPYS, OSBPL3, IFT25, SLMAP, CYP2A13, BICD1, FYB1, B4GALT6, ST3GAL2, POLG2, YPEL2, NCOR2, MIR93, SLC24A4, CYBRD1, HTR5A,
CHST6, EPB41L5, PLA2G2D, SCUBE2, ANKMY2, DOCK2, SNAPC3, SLC7A9, RABIF, NDFIP2, STAB1, FAM120B, TBC1D2B, FAM53B, EPN3, NUP133, PRG2, EXOC8, NMNAT3, RAB26, COA7, SNTB2, CD7, KHDRBS3, KCNA5,
AEN, EMB, ACADSB, JMJD6, DHRS7, MID1IP1, SLC16A7, PZP, LMAN1, SQOR, PSPH, HEXB, PRSS8, LAMP2, ARRB2, AKR1D1, GCNT1, ADRA2B, SULT1D1P, GDI2, SLN, PPA2, H1-5, CRADD, GFM1,
AMOTL2, EPRS1, TMCC1, RUFY3, CDH8, MXD4, KIF18B, NSFL1C, RDH10, NRXN3, LPGAT1, EIF1AX, LONRF3, EEF1E1, WLS, SLC30A3, CLEC11A, SLC16A4, RAP2B, ERMP1, SBNO1, SNRPA1, TNK2, SEMA6D, COL4A5,
RALGPS2, STXBP6, CREB3L3, SNU13, MIR122, JPT1, CLEC7A, CDK5R1, UBE2N, PTGFR, FGL1, LY86, ENPP3, SACS, HSD17B3, BARD1, GNB1, AOC1, UGT2B15, FUT3, BIRC7, MIR126, GRID2, UPK1A, CTSW,
PRAG1, RBFOX3, CDR2L, FAN1, TDRD9, GIMAP7, GJA8, WDR37, HSH2D, GK5, EPB41L1, SAMSN1, PTGR2, STAMBP, CPA4, TBC1D16, DKK4, HYLS1, H3C8, DDX4, PLXND1, APOL1, TESK1, CD8B, SLC19A3,
SLC35E3, LOXL4, MAST4, SPAG1, NBEAL1, CLEC14A, CNOT6L, NUDCD2, STX8, ISCU, MTERF3, LRRC8A, MED21, COL4A4, MIR222, WSCD1, POLR2L, SEMA3F, NUB1, DMKN, ABHD15, RCC1L, CCHCR1, RGMB, FKBPL,
CPEB3, VPS13A, THYN1, LRRN3, ADSS1, INPP4B, ABL2, ADNP, CLIC5, ATOSA, GNG7, HSPB3, TCF21, RPRM, BAG4, KANK1, TMEM45A, ATP6V1C1, PFKFB2, MCC, UBA7, IGF2BP3, CAMK1D, CACNB3, UBE2K,
CORO1C, CCT8, AFAP1, GFOD1, EPC1, DNAJC5, RRAGC, APOBEC1, SCAMP5, STX11, ELOVL7, OTUD1, RIF1, RNASEH2A, ACY1, NANOG, DMAC2L, SLC22A9, PLP2, OXCT1, GULOP, RHOQ, NPR1, COX7C, CYC1,
RCAN2, WARS1, SACK1A, WIPI1, IGK, TNNT2, GABRB2, NCOA3, CYP27B1, UBE2I, FABP2, ITGAL, MAPK6, SLC11A1, SLC13A2, GLRA1, TTN, PSMC1, NME4, SPARCL1, PPP1CA, LYAR, IFT88, HAGH, SAMD4A,
GDI1, HLA-DQA1, NIT1, PTGES2, TRERF1, C5AR1, MT1L, RHBDF1, DIDO1, GALNT7, PPP5C, MYL7, SP5, GALR2, LGALS4, DNASE1, PLSCR4, NAA15, ASPG, CHTF18, PCOLCE2, MYCBP, P2RY6, SNRPA, TIFA,
ST3GAL4, SYT12, TRIOBP, BCHE, PVR, UNC50, WNT6, LHPP, ANAPC4, CFDP1, MIR15A, IMMP2L, HELQ, TMEM135, NSD3, MIR214, ANKRD33B, GTF3C1, TM7SF3, DTWD1, SLC24A2, UBR1, MIR27B, DDX52, GPR176,
NELFA, TET1, OGFOD1, SNRNP70, MYO9A, CHML, SDF4, ARSJ, MYOM2, KHSRP, NECTIN4, CD19, RTKN2, RBM34, HYI, IFT20, SNX24, SNX25, TNFRSF18, KCNG1, MTMR11, ST3GAL3, WBP1L, ARMC8, LDB1,
KLHL14, CMTM8, ZNF395, SENP7, HAUS7, HFE, LIN7A, EMP2, HSD17B11, ATP5PO, PAPPA, NDUFV2, CARTPT, ABCC9, P2RY1, GRIN2C, ALOX15, MRGPRF, ANKDD1A, PPAN, CTRB1, GRIA4, KDM2B, SALL1, TOB2,
GGPS1, PDCD2, EXOSC4, DLG5, PIN1, PURA, HLA-DMA, GRIK5, RBX1, SLC10A3, ATP2A3, CLCN5, SLC44A4, DSG2, MATK, ATP8A1, DEDD, COL4A3, FLG, ICA1, RPS12, FNTA, MEG3, SUB1, MFSD2A,
SMARCA5, ACP1, MORF4L2, SYVN1, RPS4X, CEP120, COL9A3, MRPL47, ADIRF, CRCT1, BMP8A, GPIHBP1, H2AC13, PRR18, SFT2D2, TREX2, MED26, ZNF79, TUBA1B, RPL7, PCTP, EIF4G2, OPRL1, PSMC6, DNM1L,
MTHFD1, ATP2B2, NR0B1, RPS3, PDSS2, KLHDC2, HLA-A, SLC38A6, HOXA4, UBAC1, ETFRF1, HERC1, IGHG1, PRSS1, S100A16, CEP350, CERS4, UBE2D1, NIPSNAP2, H3C4, NIFK, UBIAD1, GALNT18, FER, INPP5E,
WRN, TFCP2, ORMDL2, MS4A6A, CCDC82, AGFG2, SLC44A2, STX7, CCBE1, PKP3, SERPINA12, CLTRN, CDH4, FMNL2, PIGC, MICAL1, OASL, SVEP1, PTPRB, FIG4, ZBTB17, RABEP1, IRAG1, CASP14, TBC1D2,
STX17, AHNAK2, PDS5B, FAM13C, PTPRZ1, RAB27A, CNBP, AQP11, ITGB7, OGFRL1, HLTF, NDUFA13, RPIA, PIP4K2A, CSF3R, ICAM2, RASGRF1, SLC44A1, ARRDC4, FLI1, ATG12, DPEP1, NEAT1, PARP2, STAU2,
GJA5, SAP18, SLC35D1, RPS14, IRF2, SATB1, PANK1, PECR, ACSS2, RPS3A, HBP1, NUCLEOLIN, FBLN5, CASP10, PDK3, JARID2, ZFPM1, RAD51B, DPT, ARHGAP22, LMNB2, ATP6V0D2, IDH3B, PIPOX, SP7,
EHD4, CELF1, SUCLA2, EIF2B4, MICAL2, OAS2, SEPHS1, SGSM3, TFAP4, CEMIP, SEC14L4, HSPA14, SCFD2, CDC5L, YTHDF2, EPDR1, STARD10, IGSF11, PUM1, KLHL29, CRELD1, JAM3, MAP4K3, ACAD8, MAP3K2,
FGF6, EXOC2, MYL3, TP53TG1, PARD6B, SUSD2, CLCC1, CALN1, RCHY1, RHOF, N4BP2, SMARCAL1, ATP11C, SLC26A3, SF3B3, CAPN10, MRPL2, SIN3A, DYM, AMY2A, APOLD1, MRPL30, ARPC5, VCPIP1, PCMTD2,
CSGALNACT2, BCCIP, TMEM267, CCL21, GATAD2B, TXK, ZFY, LYPD6B, YTHDC2, CRTC3, TOR1AIP2, KBTBD7, SUPT4H1, DROSHA, ZMYND12, FAM117B, KCTD6, ZFC3H1, EFR3B, IQCB1, KDM5D, SDK1, KRT79, DCDC2, MARCHF1,
SLFN13, SPDYE1, VBP1, FOXI2, FASTKD1, CMIP, CEACAM19, ZFYVE28, PITPNM2, PRRG1, PFKM, PSMC3, LASP1, MBNL2, CHCHD10, KIF3A, DSCC1, MYBBP1A, ARHGAP26, KPNA3, BPTF, CLCF1, MYO10, TMEM140, MAGED2,
VAMP1, TPBG, SERPINA10, RBM12, RNF13, BCKDHB, CLDN11, SLC6A3, DKC1, CCT3, NR1H2, LIPA, PTGER3, RDM1, SNED1, RPS25, TBC1D15, TP53BP2, RNF19A, RASEF, MST1R, HNRNPH2, SMARCB1, NDUFB7, FMN2,
DNASE2, FBXO2, GABRA3, GLYAT, TXNDC9, INPPL1, NEK1, RAB11FIP1, NUBPL, HEMK1, TEX261, KCMF1, FAHD1, TCIRG1, EVA1A, STARD5, LDLRAD4, REEP1, DCAKD, CCNY, KLHL23, DBNDD2, ANKRD44, TP53INP2, CACNB4,
SNTB1, CLSTN2, TPST2, PDRG1, ATP11A, TERF2IP, SOX7, VASH1, PRR13, PBRM1, TSPAN3, BNC2, ITGA8, MTARC1, HDGF, PCM1, GLRX3, CSF2RA, ME3, NHERF2, MAPK8IP1, EFEMP2, ACAD9, NDUFB2, EPHB2,
COX15, SLC23A1, PDLIM3, CD276, PTER, FNTB, FURIN, FRMD4B, ZC3HAV1, C4B, HTR2C, CHAF1A, RRAS2, FABP7, CACNA1C, CCL1, ERN1, KCNQ1, CASQ1, GLRB, IGFL1, WDFY3, UPRT, PIWIL2, MIR23A,
MIR210, SIGIRR, RNLS, SYNC, EIF3K, ALG14, SLC25A21, RHOV, SPOCD1, A4GALT, NAGPA, ZNF224, GRAMD4, KYAT1, ASPA, ATP1B3, SLC25A10, ST7, DENND2D, ADAM15, RSRC1, EEIG2, MOS, LSM4, COL27A1,
LHX8, SYNPO2, BPNT2, PCDH17, MRPS18A, GTF2F1, FZD9, RBKS, ZFYVE16, LANCL1, MIR200C, EPHB6, DNAJA3, CHL1, FERMT1, CACNB2, FRMD8, KRT20, RUNDC3B, SUZ12, GAK, ANKRD22, CFL2, OAS3, MIA,
STK24, NCAPD3, STYX, GPSM1, CAPN7, GRAMD2B, BEX3, RPS24, RPL8, JAK3, EBF1, PSMA3, IER5L, ANK1, KDM5B, ACVRL1, ABCF2, AKAP13, CARD10, MPST, TGOLN2, TOLLIP, CLEC10A, PDE5A, ALDH1A2,
CALM3, YWHAZ, SCN1A, DLX5, EXT1, CTBP2, PSMD8, HDAC6, RASSF4, CAP2, MT-ATP6, ADAMTS9, NCALD, TUFM, ACMSD, ATP8B4, SPIDR, EEFSEC, GAS2L1, OSR1, RIN1, NAPEPLD, MARK1, RICTOR, WBP4,
MRPL16, HCFC1R1, HNRNPM, HSPG2, SLC6A11, SLC6A15, SPG7, ZP3, SLTM, B4GALT5, EXOSC9, SIL1, AHSA2P, DDX50, IRX1, CENPQ, MTHFD2L, ZFAND6, MMP23B, SPEG, RAB21, SHISA5, C1GALT1C1, RAB1A, CD1D,
HNF4G, COL10A1, SAT2, PIK3AP1, CREB3L1, CELA2A, PPM1K, GPR88, TXNRD2, MAGI2, SLC2A6, TPT1, MIR96, UNC5A, RELT, OCIAD2, DNTT, THADA, NSUN5, DUSP22, FCSK, ADAMTS12, DZIP1, SSH1, DNAAF2,
C1D, LDLRAP1, LILRB1, DSG3, LRRC58, SYDE2, IL22RA1, ARID3B, MMS22L, PIGH, CPNE7, ZDHHC16, TRIT1, IFNLR1, GPR180, SLC9A1, SOCS7, METTL8, ASB7, CWF19L2, OTOF, NHLRC3, PDIK1L, NEURL2, SERINC2,
CTNND1, RCN1, VAMP2, C1QC, SLC25A25, GABBR2, BCAR1, CYB5B, RAB31, SLC18A1, SLC17A2, CDC42EP5, ADCY1, RIN3, SIPA1L1, PPFIA4, MOBP, SREK1, KRIT1, AMN, CDCA4, ZFP91, SERINC5, DNA2, ZNRF1,
H2AJ, FBXO31, TAF7, TIGAR, CD84, CIB2, IGF2BP2, SLC25A29, RHOJ, ARID5A, CENPL, NDUFB4, MYL4, MLF1, CHD1, ENTREP1, KCNMB4, MED10, LRPPRC, DENND5A, OSBPL6, DUSP11, EGFL7, CHRNG, CHRND,
SRR, SLC25A12, FAM43A, PHKA2, ARID4A, CLDN23, ABHD12, TRIM32, RSU1, MYH3, AK1, NSDHL, BRIP1, DRD5, GNB2, ZAP70, YY1, ATXN1, MBNL1, CLTB, COX7B, DAP3, LRRC23, EVI2B, TRNP1,
PLA2G2C, XIRP1, PATL1, UBE2J2, SCGB1D2, CAMKMT, ULK4, CST7, POLDIP2, ZNFX1, MRPS23, PIP4K2C, C1RL, ACKR1, BMERB1, UTP18, CCDC136, BMP3, PTK6, PARD6A, ZC3H7A, NEUROG3, PFDN2, ARHGEF16, ARHGAP31,
ZBTB46, DOLPP1, PCLAF, H2AC4, MIMS1, CCDC116, MTRF1L, TXLNA, ARHGAP8, PRR3, SIM1, SCEL, KIF13B, SAPCD2, CHCHD7, DENND1A, OPRK1, CYB561D1, SETDB2, DESI1, FKBP11, RGS5, AKR7A2, KIFC1, ESRRA,
SHANK2, ACTN4, RETN, EGR4, CUX1, CD82, KIF1A, DBT, GCKR, YARS1, MAG, THBS4, RAB30, VPS13B, GHITM, DCC, PLCD3, SSB, PDZRN3, DSE, CR1L, ATRNL1, NEDD8, CSRNP2, CLEC4D,
CTTNBP2NL, TDP1, HOXD1, NODAL, STK38L, AP3M2, CXCR5, NUP98, RHEBL1, PEG10, FNDC5, GOLT1B, TRRAP, ZKSCAN1, ATP6V1C2, FXYD6, FAT4, ELL3, GALK2, IDH3G, APPBP2, CENPW, EPHB3, TENM2, ARHGEF28,
CHD1L, NMB, NAPA, MCOLN2, ZNF354A, SAXO6, RTN4IP1, SH3RF1, ORAI1, EIF5B, PDZD2, TRIM14, MC4R, FCGR1A, PLEK, CETN3, CDX2, BRCC3, SH3PXD2A, POLR2F, GNPDA1, HSBP1, PRPF38B, SLC2A8, GPR37,
NADK, MT4
